Cell type: endosperm, seed
Species: Oryza sativa
Database: Plant Cell Marker DataBase
Plant Ontology: PO:0009089
Tissue: seed

Markers, bulk rna-seq evidence (77):
- LOC107278713 (uncharacterized LOC107278713)
- LOC136357524 (prolamin PPROL 14P-like)
- LOC4326495 (uncharacterized LOC4326495): PMID 21226959, 30824000
- LOC4326603 (putative pectinesterase 11)
- LOC4327813 (transcription factor MYB44)
- LOC4327875 (uncharacterized LOC4327875)
- LOC4328715 (NAC domain-containing protein 23-like)
- LOC4328877 (glutelin type-D 1-like)
- LOC4328881 (glutelin type-B 2-like)
- LOC4328969 (glutelin type-B 4-like)
- LOC4329275 (cocosin 1)
- LOC4329778 (flavin-containing monooxygenase FMO GS-OX-like 9)
- LOC4329812 (glycine-rich cell wall structural protein)
- LOC4330587 (nuclear transcription factor Y subunit B-1-like): PMID 21226959, 25178525, 27803124, 29514259
- LOC4331755 (thioredoxin-like 1-1, chloroplastic)
- LOC4333398 (uncharacterized LOC4333398)
- LOC4334442 (uncharacterized LOC4334442)
- LOC4334489 (germin-like protein 3-8)
- LOC4336372 (uncharacterized LOC4336372)
- LOC4338359 (uncharacterized LOC4338359)
- LOC4338443 (prolamin PPROL 14E)
- LOC4339221 (19 kDa globulin-like)
- LOC4340064 (acid phosphatase 1)
- LOC4340181 (GDSL esterase/lipase At5g45910)
- LOC4341135 (prolamin PPROL 17D-like)
- LOC4341193 (abscisic acid receptor PYL3-like): PMID 21226959, 32480594
- LOC4341194 (abscisic acid receptor PYL3-like)
- LOC4342688 (13 kDa prolamin C)
- LOC4342720 (alpha-amylase inhibitor 5)
- LOC4342721 (seed allergenic protein RAG2-like)
- LOC4342723 (seed allergenic protein RAG2-like)
- LOC4342724 (alpha-amylase/trypsin inhibitor RA16-like)
- LOC4342729 (17kDa alpha-amylase/trypsin inhibitor 1-like)
- LOC4342738 (alpha-amylase/trypsin inhibitor)
- LOC4343441 (isocitrate lyase-like)
- LOC4344219 (inactive beta-amylase 9)
- LOC4344643 (uncharacterized LOC4344643)
- LOC4346073 (ethylene-responsive transcription factor ERF015)
- LOC4347262 (alpha-amylase isozyme 3A-like)
- LOC4347383 (ATP-dependent 6-phosphofructokinase 2)
- LOC4348075 (uncharacterized LOC4348075)
- LOC4348563 (glutelin type-A 2-like)
- LOC4348833 (membrane protein PM19L-like)
- LOC4349040 (uncharacterized LOC4349040)
- LOC4350941 (probable non-specific lipid-transfer protein 2)
- LOC4351185 (xylanase inhibitor protein 1-like)
- LOC4351187 (xylanase inhibitor protein 2-like)
- LOC4351515 (chemocyanin)
- LOC4351517 (probable purple acid phosphatase 20)
- LOC4352822 (uncharacterized LOC4352822)
- LOC9266924 (probable sulfate transporter 3.5)
- LOC9267054 (uncharacterized LOC9267054)
- LOC9268077 (uncharacterized LOC9268077)
- LOC9269058 (spermidine hydroxycinnamoyltransferase 2-like)
- LOC9270004 (alpha carbonic anhydrase 5)
- LOC9270019 (uncharacterized LOC9270019)
- LOC9272662 (putative F-box/LRR-repeat protein At5g38386)
- LOC_Os03g36270
- LOC_Os06g45470
- LOC_Os07g07940
- LOC_Os11g38970
- Os01g0633300
- Os01g0679400
- Os02g0785600
- Os03g0357400
- Os04g0505300
- Os05g0228900
- Os07g0568800
- Os09g0321000
- Os09g0483800
- Os09g0506750
- Os11g0134600
- Os11g0255200
- Os11g0535100
- Prol-01
- Prol-07
- Prol-19

Markers, experimental evidence (38):
- CPK7 (calcium-dependent protein kinase 7-like): PMID 31086492
- LOC4323914 (protein DOG1-like 4): PMID 32771171
- LOC4324314 (B3 domain-containing protein VP1-like): PMID 33264008
- LOC4325650 (AP2/ERF and B3 domain-containing protein Os01g0693400-like): PMID 32554473
- LOC4326594 (glucose-1-phosphate adenylyltransferase large subunit 2, cytosolic-like): PMID 24747952, 27297991, 27957808
- LOC4327333 (cytokinin dehydrogenase 2-like): PMID 32616661, 33450933
- LOC4328656 (adenine nucleotide transporter BT1, chloroplastic/amyloplastic/mitochondrial): PMID 32289640
- LOC4328903 (dof zinc finger protein 3-like): PMID 24046061
- LOC4332927 (uncharacterized LOC4332927): PMID 26398804
- LOC4334050 (protein JINGUBANG): PMID 33345419
- LOC4340018 (granule-bound starch synthase 1, chloroplastic/amyloplastic-like): PMID 30715580
- LOC4340772 (nuclear transcription factor Y subunit B-10-like): PMID 29514259
- LOC4341107 (protein MOTHER of FT and TFL1 homolog 1-like): PMID 30124949
- LOC4341308 (abscisic acid receptor PYL9-like): PMID 32480594
- LOC4344226 (zinc finger CCCH domain-containing protein 37-like): PMID 24282069
- LOC4348238 (DNA polymerase epsilon subunit C): PMID 31211389
- LOC4351695 (probable indole-3-pyruvate monooxygenase YUCCA11): PMID 31906181
- LOC4351753 (MADS-box transcription factor 13-like): PMID 33035313
- LOC9270412 (uncharacterized LOC9270412): PMID 32621654
- LOC9271694 (polycomb group protein FIE1-like): PMID 27133784, 31086492
- LOC9271988 (protein MEI2-like 4): PMID 32303659
- LOC_Os01g01290: PMID 29514259
- LOC_Os01g24460: PMID 29514259, 30824000
- LOC_Os01g39850: PMID 29514259
- LOC_Os02g15090: PMID 18980953
- LOC_Os03g28330: PMID 10555303
- LOC_Os03g31360: PMID 8049368
- LOC_Os03g49350: PMID 25545811
- LOC_Os04g33740: PMID 18713381
- LOC_Os05g23910: PMID 29514259
- LOC_Os06g04200: PMID 11245217
- LOC_Os07g08420: PMID 16798940, 23846875
- LOC_Os07g42490: PMID 10555303
- LOC_Os08g04290: PMID 24590858
- LOC_Os10g11580: PMID 29514259
- LOC_Os10g25130: PMID 17147604
- LOC_Os11g40030: PMID 19933315
- MFT2 (protein MOTHER of FT and TFL1 homolog 2-like): PMID 32170894
